GO term: trans-L-3-hydroxyproline dehydratase activity
Species: Homo sapiens
Database: Gene Ontology annotations
Description: Catalysis of the reaction: trans-L-3-hydroxyproline = 1-pyrroline-2-carboxylate + H2O + H+.
Identifier: GO:0050346
Parent terms: is a hydro-lyase activity
Aspect: molecular function
Evidence codes: EXP inferred from experiment; IEA electronic annotation

Genes annotated directly (1):
- L3HYPDH (trans-L-3-hydroxyproline dehydratase): enables, EXP PMID:22528483; EXP PMID:24649405; IEA
